Organism: Xenopus laevis
Source: Alliance of Genome Resources disease annotations
Evidence codes: IEA electronic annotation

Associated genes (1):
- rsph9.L (radial spoke head 9 homolog L homeolog): implicated via orthology, IEA based on RSPH9 (Hsa)

Disease: primary ciliary dyskinesia 12
A primary ciliary dyskinesia that is characterized by reduced exercise tolerance, chronic wet cough, recurrent respiratory infections, bronchiectasis, and nasal symptoms, and has material basis in homozygous mutation in the RSPH9 gene on chromosome 6p21.
Identifier: DOID:0110601
Synonyms: CILD12; primary ciliary dyskinesia 12, without situs inversus; RSPH9-RELATED DISORDER
Parent terms: is a primary ciliary dyskinesia
